# LINC01857 (survival associated immune regulatory RNA)

Organism: Homo sapiens
Source: LncTarD

Positively regulated targets (2):
- CREB1 (cAMP responsive element binding protein 1): Breast cancer, interact with protein, cancer progression(+); PMID 30628071
- TRIM65 (tripartite motif containing 65): Malignant glioma, ceRNA(miR-1281), cell growth(+);cell migration(+);cell invasion(+); PMID 31049960
